# regulation of neuron projection development

Organism: Homo sapiens
Source: Harmonizome dataset GO Biological Process Annotations 2023
Set type: biological process
Association: gene-biological process associations from curated gene annotations
Measurement: association by literature curation

Any process that modulates the rate, frequency or extent of neuron projection development. Neuron projection development is the process whose specific outcome is the progression of a neuron projection over time, from its formation to the mature structure. A neuron projection is any process extending from a neural cell, such as axons or dendrites (collectively called neurites). (Gene Ontology, GO_0010975)

Genes (175):
TWF1, ABL2, DPYSL3, SIPA1L1, DDR2, SCARF1, APOE, CDKL5, ZNF804A, MAGI2, PPFIA2, PTK7, NTRK1, KNDC1, PAK1, WNT5A, ITGA6, ADCY6, MYCBP2, RETREG3, NTRK3, STMN2, PTK6, KIF1A, ABI2,
NDEL1, FBXO7, BRSK2, FES, TNR, CBFA2T2, PRKCI, MFSD2A, ATP1B2, NCS1, STYXL1, ARHGAP35, EPHA4, PLPPR5, RIT2, TNN, CAMK1, KIDINS220, CCDC88A, PTPRO, EPHB3, RAB17, LTK, CFL1, PLXNB3,
PAQR3, MAG, CAMSAP2, IL1RAPL1, AKT1, TSKU, NDRG4, ABI3, TENM3, FUT9, RTN4RL2, RTN4RL1, RAB29, SEMA3A, GPC2, GSK3A, ARHGAP44, LRRC4C, SEZ6, MARK1, TBR1, TRPV4, NDNF, PLK5, GFI1,
PAK2, RAPGEF2, BDNF, PTPN9, EFNB2, CHN1, GAK, EP300, CAMK1D, SERPINI1, CDH2, ULK4, CTNNA2, KANK1, NOL3, DENND5A, ITM2C, WNT3A, NPTN, YTHDF1, DAB2IP, SHANK3, MINAR1, STX1B, CAMK2B,
LZTS3, DBN1, MUSK, PLA2G3, PRAG1, EPHA3, PTN, SPOCK1, BRSK1, CAMK2G, LRRK2, PTPRS, RUFY3, LPAR1, ALKAL2, NTRK2, MT3, ROR2, TWF2, ROR1, BAG5, TOX, SCN1B, FRMD7, PTK2B,
PRKD1, ARSB, CRMP1, RAPGEF1, PSEN1, MBOAT1, ZDHHC15, DCC, PLXNB2, HDAC2, SNX3, KIF13B, PAK3, SCARB2, PDLIM5, RELN, CIB1, SRCIN1, MARK2, CDK5R1, P3H1, EFHC2, AVIL, LRRC7, FZD1,
PTEN, DDR1, GSK3B, ALKAL1, LYN, TANC2, SETX, MDK, KIF26A, RAP1A, NOVA2, MYLIP, CX3CL1, CSMD3, CDK5, NTNG2, NTNG1, ACP4, RET, FKBP4, NLGN1, RTN4IP1, S100A9, RTN4R, ZNF365

Link: http://amigo.geneontology.org/amigo/term/GO_0010975
